Organism: Homo sapiens
Source: Enrichr library TargetScan microRNA 2017
Set type: predicted targets of a microRNA
Resource: http://www.targetscan.org/

Genes (334):
ABCA5, ABL2, ACVR2B, ADCY1, ADGRA2, ADGRE2, AFF1, ALCAM, ALDH5A1, AMT, ANKRD11, ANKRD22, ANKRD33B, APBA1, ARCN1, ASF1A, ASH2L, ASXL2, ATP1B1, ATP2B2, ATP7B, BAAT, BOK, BRF2, C19orf12,
C20orf202, C8orf34, CACNB2, CALN1, CAPN12, CAPNS1, CCDC191, CCDC34, CCDC71L, CCN2, CD3E, CDC42EP3, CDON, CHD5, CHMP2B, CHRNA4, CHSY1, CLDND1, CMC4, CNR1, CNTN4, COL17A1, COPS2, COX10, CPNE7,
CRACR2A, CTDSPL2, CX3CR1, CYBB, CYFIP1, CYP1B1, CYP27C1, DAZAP2, DCUN1D1, DDX46, DEUP1, DFFB, DHDDS, DKK2, DLGAP2, DNAJB5, DNAJC12, DNAJC24, DNAL1, EBF3, EFNA5, EFR3A, EGFR, EIF2AK3, EIF4E3,
EMILIN3, EML5, EML6, ENAH, ENTREP2, ENY2, EPB41L5, ESYT2, FAIM2, FAM120A, FAM133A, FAR1, FBXL5, FBXW8, FGD4, FLNB, FMR1, FNDC3A, FOXK1, FOXO1, FOXRED2, FREM2, FST, FSTL4, FXR1,
GABRA4, GABRA6, GATC, GBA1, GLCCI1, GLI2, GOLGA6L6, GORASP2, GPAT4, GPR12, GPR132, GREM2, GSTM3, GTPBP6, HDAC7, HDLBP, HIC2, HIF3A, HIPK1, HLF, HMGB3, HNMT, HOXC13, IFRD2, IPMK,
IQCJ-SCHIP1, JADE2, KATNAL1, KCNK7, KDM8, KIAA0513, KIF5B, KLF12, KLHL26, KXD1, LATS2, LRRC1, LRRC27, LRRC58, LRRFIP2, LSM11, LSM12, MAB21L1, MAFG, MAN1A2, MAP3K7, MAP6D1, MAST3, MBOAT2, MCC,
MCL1, MCM9, MDFIC, MDM4, MEAK7, MED20, MED22, MEF2D, METAP2, MORF4L1, MPC2, MTURN, MYO5A, NAGA, NAIF1, NCOA7, NCS1, NDUFAF8, NFIX, NOL4, NOP10, NOVA1, NRK, NT5M, NUAK1,
NUDT10, NUDT3, NUTM2G, ONECUT2, OSTC, OTX1, PAG1, PAGR1, PARP8, PCARE, PCDH8, PCNX4, PDE8B, PDS5B, PEX19, PHF12, PID1, PIKFYVE, PKHD1, PLAGL1, PLD6, PLPP3, PMF1, POM121, PPARGC1B,
PPIL3, PRKAA1, PRKDC, PRKX, PRR34, PTBP1, PTPDC1, PTPRB, PYCR3, RABL3, RAPGEF6, RASL10B, RBBP9, RBM18, RBMXL1, RCHY1, RERE, RHOA, RIMKLA, RNF114, RNF14, RNF222, RNF40, RPL28, RPS10-NUDT3,
RPS6KA3, RPS6KA6, RRM2, S1PR3, SACK1A, SCHIP1, SCN4A, SCN4B, SCOC, SEC31B, SEPTIN1, SEPTIN6, SEPTIN8, SETX, SHANK3, SHC1, SIGLEC10, SIRPA, SIRPB1, SLAIN2, SLC14A1, SLC2A13, SLC30A4, SLC35D1, SLC5A1,
SLC66A1, SLC6A14, SLC6A2, SLMAP, SMAD2, SMARCA5, SNAP29, SNX30, SNX33, SOCS6, SPHKAP, SPI1, SPOP, SPRY3, SPRY4, SPSB1, SPTLC2, SRGAP2, SSPN, SSR1, ST8SIA4, STAU1, STX3, SUCLG2, SUV39H1,
SYNM, SYT1, SYT16, TAF5L, TARS1, TBCK, TCHP, TDRD6, TECPR2, TEF, THSD4, TIFA, TJP2, TLR6, TM2D3, TMED10, TMEM170B, TMEM33, TMEM39A, TMEM87B, TMX2, TNFSF15, TPD52L3, TPPP, TREML4,
TSPAN18, TSPAN5, TXNDC5, UBASH3B, UBFD1, UHMK1, UNC13A, UQCRB, USF3, USP13, UTP14C, VEGFA, VTI1A, VWA8, WBP1L, WDR26, WDR33, WNT5B, WTAP, XPO4, YTHDF2, ZC3H3, ZFAND5, ZFP91, ZFX,
ZHX3, ZIC2, ZMYM4, ZMYND8, ZNF236, ZNF461, ZNF519, ZNF562, ZRANB2

Gene set: hsa-miR-4788
